Organism: Xenopus laevis
Source: Gene Ontology annotations
Aspect: molecular function
Further genes annotated only to more specific terms: 383
Evidence codes: IEA electronic annotation

Genes annotated directly (3):
- ube2l3.L (ubiquitin conjugating enzyme E2 L3 L homeolog): enables, IEA
- atg3.S (autophagy related 3 S homeolog): enables, IEA
- atg10.L (autophagy related 10 L homeolog): enables, IEA

GO term: ubiquitin-like protein transferase activity
Catalysis of the transfer of a ubiquitin-like from one protein to another via the reaction X-ULP + Y = Y-ULP + X, where both X-ULP and Y-ULP are covalent linkages. ULP represents a ubiquitin-like protein.
Identifier: GO:0019787
Synonyms: small conjugating protein transferase activity
Parent terms: is a aminoacyltransferase activity; is a catalytic activity, acting on a protein
Child terms with annotated genes: ubiquitin-protein transferase activity (377); Atg12 transferase activity (1); NEDD8 transferase activity (7); SUMO transferase activity (2); ubiquitin-like protein conjugating enzyme activity (47); ubiquitin-like protein ligase activity (310); UFM1 transferase activity (2)
